Organism: Homo sapiens
Source: GeneSigDB
Tissue: Breast
Study organism: Human
Platform: Custom cDNA Array
Source paper: PMID 12096084, Figure3-21

Genes (60):
BAD, C2orf68, TBC1D25, FDFT1, UBE2T, HBA1, IL1B, GCAT, SLC9A1, CTNNBL1, ENOX2, COPG1, SLC25A11, RAB3A, GART, PPIA, TUFM, CAPN5, PTK2B, ZYG11A, GNB2, BSG, MAPRE1, MDK, CXCL5,
MNAT1, CALU, DLGAP5, AGFG1, PISD, RUNX1, AC013461.1, GTPBP1, NAGA, AFP, ICMT, PEF1, SCLY, WDR46, TAGLN2, TRIM66, DNAJB1, SUMO1, CDK11A, PHC2, IL17RA, ZFTRAF1, GYPC, MPI, MCM4,
PAF1, TATDN2, ILK, TRIM26, HGF, NFE2, ACTR1A, MAP2K3, SPCS3, SF3B4

Signature: Breast_Jazaeri02_1872UpRegulated
Molecular profiles of all 61 tumors as defined by the 110 nonredundant genes whose expression statistically significantly differentiates BRCA1 and BRCA2 tumors (P<.0001).
